Organism: Dictyostelium discoideum
Source: Gene Ontology annotations
Aspect: molecular function
Evidence codes: IBA biological aspect of ancestor; IEA electronic annotation

Genes annotated directly (1):
- DDB_G0276873 (hypothetical protein): enables, IBA

Genes annotated directly: enables, IEA (10):
DDB_G0292362 DDB_G0282095 DDB_G0295743 lkhA psaB DDB_G0273539 psaA taf2 DDB_G0273419 DDB_G0292828

Further genes annotated to more specific terms (41):
- DDB_G0292824 (hypothetical protein)
- mbtps2 (membrane-bound transcription factor peptidase, site 2)
- DDB_G0270268 (hypothetical protein)
- dpp3-2 (dipeptidyl-peptidase III)
- sigB (peptidase M8, leishmanolysin family protein)
- mppB (mitochondrial processing peptidase beta subunit)
- DDB_G0293388 (ATP-dependent metalloprotease)
- DDB_G0268270 (hypothetical protein)
- metap1 (methionine aminopeptidase 1)
- DG1039 (MPN/PAD-1 domain-containing protein)
- psmD14 (26S proteasome non-ATPase regulatory subunit 14)
- pitrm1 (peptidase M16 family protein)
- DDB_G0285823 (peptidase M28 domain-containing protein)
- xpnpep3 (Xaa-Pro aminopeptidase 3)
- DDB_G0292826 (hypothetical protein)
- DDB_G0289335 (hypothetical protein)
- DDB_G0292822 (hypothetical protein)
- DDB_G0270738 (hypothetical protein)
- metap2 (methionine aminopeptidase 2)
- lap (leucine aminopeptidase)
- DDB_G0288219 (hypothetical protein)
- DDB_G0292570 (hypothetical protein)
- DDB_G0267492 (hypothetical protein)
- rcaA (peptidase M41, FtsH domain-containing protein)
- dpp3-1 (dipeptidyl-peptidase III)
- zmpste24 (CAAX prenyl protease)
- map1d (methionine aminopeptidase)
- xpnpep1 (Xaa-Pro aminopeptidase 1)
- eIF3s5 (Mov34/MPN/PAD-1 family protein)
- DDB_G0286533 (hypothetical protein)
- DDB_G0286165 (hypothetical protein)
- eIF3s3 (Mov34/MPN/PAD-1 family protein)
- DDB_G0287851 (hypothetical protein)
- DDB_G0282305 (hypothetical protein)
- pepD (peptidase D)
- DDB_G0284249 (peptidase M41, FtsH domain-containing protein)
- DDB_G0280125 (hypothetical protein)
- DDB_G0288963 (peptidase M14 family protein)
- CSN5 (COP9 signalosome complex subunit 5)
- dnpep (aspartyl aminopeptidase)
- mppA (mitochondrial processing peptidase alpha subunit)

GO term: metallopeptidase activity
Catalysis of the hydrolysis of peptide bonds by a mechanism in which water acts as a nucleophile, one or two metal ions hold the water molecule in place, and charged amino acid side chains are ligands for the metal ions.
Identifier: GO:0008237
Parent terms: is a peptidase activity
Child terms with annotated genes: metalloendopeptidase activity (27); metalloexopeptidase activity (17); metal-dependent deubiquitinase activity (5)
